glucosidase activity
Aspergillus nidulans FGSC A4, Gene Ontology annotations

Catalysis of the hydrolysis of glucosyl compounds, substances containing a group derived from a cyclic form of glucose or a glucose derivative.

Identifier: GO:0015926
Parent terms: is a hydrolase activity, hydrolyzing O-glycosyl compounds
Child terms with annotated genes: beta-glucosidase activity (38); alpha-glucosidase activity (19)
Aspect: molecular function
Evidence codes: IBA biological aspect of ancestor; IDA direct assay; IEA electronic annotation

Genes annotated directly (3):
- agdC (protein agdE): enables, IDA PMID:16844780
- galA: enables, IEA
- ANIA_10779 (SKN1/KRE6 family beta-glucan synthesis-associated protein): enables, IBA

Further genes annotated to more specific terms (54):
ANIA_01332, bglL, ANIA_06286, cwh41, ANIA_07349, exgD, bglO, bglJ, ANIA_10060, ANIA_03790, bglM, bglK, ANIA_02017, ANIA_11054, bglE, exgO, ANIA_03013, ANIA_10420, bglF, ANIA_08480, bglG, ANIA_05012, bglA, bglC, bgt1,
btgE, ANIA_10375, ANIA_09183, bglN, exg1, bglD, ANIA_07402, ANIA_11143, exgB, ANIA_04843, ANIA_02599, ANIA_03774, bglI, btgC, ANIA_10935, ANIA_10124, bglB, eglC, ANIA_04825, ANIA_09042, scw4, ANIA_08953, ANIA_02217, ANIA_01604, ANIA_00472,
ANIA_03504, ANIA_11064, sun1, bglH
